Organism: Dictyostelium discoideum
Source: Gene Ontology annotations
Aspect: biological process
Evidence codes: IEA electronic annotation; ISS sequence or structural similarity

Genes annotated directly (2):
- mcfT (mitochondrial 2-oxodicarboxylate carrier protein): involved in, IEA
- ucpC (mitochondrial 2-oxoglutarate/malate carrier protein): acts upstream of or within, ISS

Further genes annotated to more specific terms (3):
mcfO mcfZ ucpA

GO term: dicarboxylic acid transport
The directed movement of dicarboxylic acids into, out of or within a cell, or between cells, by means of some agent such as a transporter or pore.
Identifier: GO:0006835
Parent terms: is a carboxylic acid transport
Child terms with annotated genes: C4-dicarboxylate transport (4); L-glutamate import (1)
